# Auriculo-condylar syndrome

Organism: Homo sapiens
Source: Enrichr library Rare Diseases AutoRIF ARCHS4 Predictions
Set type: genes associated with a disease
Resource: https://amp.pharm.mssm.edu/geneshot/

Genes (200):
TF, APOM, RDH16, SLC22A7, SERPINF2, ADH1A, HRG, F7, MST1P2, ARG1, ITIH4, ANG, POR, TAT, INHBC, FMO3, ALB, CFHR1, OTC, SAA4, F9, ABCG5, SERPINA7, PON1, GCKR,
DMGDH, MBL2, COL18A1, AMBP, HPR, ORM1, C4A, HGD, AOX1, G6PC1, C4B, AGXT2, UGT2B10, CFH, CYP2E1, FGA, CFHR5, A1CF, NR1I2, GNMT, TMPRSS6, PC, DPYS, F5, ACSM2B,
GYS2, SHMT1, ADH6, ITIH3, F12, ORM2, GLYATL1, ALDH4A1, SLC2A2, PIPOX, EHHADH, IGFALS, C9, CFHR2, CYP4A11, UROC1, SLCO1B1, APOA2, C4BPB, ADH4, CFI, SLC22A10, RGN, APOC1, APOH,
KNG1, F11, C5, HPN, HAO1, CFHR4, CYP2C9, EPHX1, PRODH2, CYP4F2, SERPINA11, HPX, APCS, AMDHD1, AKR1C4, SLC22A1, CFB, ABCG8, SEC16B, SERPINA4, A1BG, SDS, ASGR2, RP11-35N6.6, CYP2B6,
CFHR3, SLC38A3, HSD17B6, C8A, PAH, FGG, ACSM2A, HNF4A, MLXIPL, PLGLB2, ASL, GLYCTK, SLC25A47, FTCD, UGT1A1, APOC4-APOC2, APOC3, AFM, BHMT, SLC28A1, C3, APOF, C4BPA, HAO2, VTN,
SERPIND1, SERPINA1, CYP2C8, SERPINA10, ABCC6, CYP8B1, AGXT, UGT1A4, C3P1, GJB1, HPD, ACMSD, C8B, MAT1A, MST1, TFR2, HGFAC, NAT2, OIT3, ACOT12, ITIH2, LRG1, MTND4P20, CYP2D6, GBP7,
APOA5, APOC2, RBP5, MASP2, FGL1, SERPINC1, AGT, PGLYRP2, GLYAT, UGT2B7, CPN1, CYP2A6, CPN2, SLC39A14, ACSM5, ABCB4, BAAT, C6, RP5-966M1.6, FGB, SARDH, FCN2, PLG, ABCB11, CPB2,
RP4-608O15.3, UGT1A3, ASGR1, TDO2, ANGPTL3, BHMT2, CP, UGT2B4, APOC4, HYAL1, ITIH1, MTARC2, ACOX2, F13B, ADH1C, CYP4A22, RBP4, HABP2, C2, SLC10A1, LPA, PROC, C8G, FMO5, AZGP1P1
